Phenotype: sensitive to hydroxyurea (part 3 of 4)
Species: Schizosaccharomyces pombe
Database: PomBase single-locus phenotype annotations
Description: A phenotype observed in the vegetative growth phase of the life cycle in which cells show increased sensitivity to hydroxyurea. Cells stop growing (and may die) at a concentration of hydroxyurea that allows wild type cells to grow.
Identifier: FYPO:0000088
Synonyms: hypersensitive to hydroxyurea; sensitive to HU; sensitive to hydroxyurea during vegetative growth
Parent terms: is a sensitive to DNA damaging agents

Genes whose perturbation gives this phenotype, continued:
- vps71: vps71delta (deletion, cell growth assay) PMID:37787768
- erf2: erf2delta (deletion, cell growth assay) PMID:23173672
- irc6: irc6delta (deletion, cell growth assay) PMID:37787768; irc6delta (deletion, cell growth assay) PMID:23173672
- utp502: utp502delta (deletion, cell growth assay) PMID:37787768
- gsk3: gsk3delta (deletion, cell growth assay) PMID:34984977
- dss1: dss1delta (deletion, cell growth assay) PMID:37787768
- cti1: cti1delta (deletion, cell growth assay) PMID:37787768
- erv29: erv29delta (deletion, cell growth assay) PMID:37787768
- git3: git3delta (deletion, cell growth assay) PMID:34984977
- cox16: cox16delta (deletion, cell growth assay) PMID:37787768
- sib1: sib1delta (deletion, cell growth assay) PMID:37787768
- elc1: elc1delta (deletion, cell growth assay) PMID:23173672
- SPOM_SPAC24H6.13: SPAC24H6.13delta (deletion, cell growth assay) PMID:23173672
- arb1: arb1delta (deletion, cell growth assay) PMID:37787768
- efr3: efr3delta (deletion, cell growth assay) PMID:37787768
- pro2: pro2delta (deletion, cell growth assay) PMID:37787768
- dad3: dad3delta (deletion, cell growth assay) PMID:37787768; dad3delta (deletion, cell growth assay) PMID:26791325
- puf5: puf5delta (deletion, cell growth assay) PMID:37787768
- not2: not2delta (deletion, cell growth assay) PMID:19264558; not2delta (deletion, cell growth assay) PMID:23697806
- rps23: rps23delta (deletion, cell growth assay) PMID:37787768
- mrt4 (mRNA turnover and ribosome assembly protein Mrt4): mrt4delta (deletion, cell growth assay) PMID:23173672; mrt4delta (deletion, cell growth assay) PMID:37787768
- hem13 (coproporphyrinogen III oxidase): hem13-1 (amino_acid_mutation, Not assayed or wild type, cell growth assay) PMID:38188419; hem13-1 (amino_acid_mutation, Not assayed or wild type, cell growth assay) PMID:28893786; hem13-1 (amino_acid_mutation, Overexpression, cell growth assay) PMID:28377506
- mim1: mim1delta (deletion, cell growth assay) PMID:37787768
- sal3: sal3delta (deletion, cell growth assay) PMID:37787768
- spo5: spo5delta (deletion, cell growth assay) PMID:37787768; spo5delta (deletion, cell growth assay) PMID:23173672
- elp1: elp1delta (deletion, cell growth assay) PMID:34984977
- upf2: upf2delta (deletion, cell growth assay) PMID:37787768; upf2delta (deletion, cell growth assay) PMID:25552606
- prz1: prz1delta (deletion, cell growth assay) PMID:37787768
- pof3: pof3delta (deletion, cell growth assay) PMID:37787768; pof3delta (deletion, cell growth assay) PMID:23173672
- eki1: eki1delta (deletion, cell growth assay) PMID:37787768
- arg4: arg4delta (deletion, cell growth assay) PMID:37787768
- pmp1: pmp1delta (deletion, cell growth assay) PMID:37787768
- mcl1: mcl1+ (wild_type, Knockdown, cell growth assay) PMID:15643072; mcl1-101 (amino_acid_mutation, Not assayed or wild type, cell growth assay) PMID:15915339; mcl1-1 (partial_amino_acid_deletion, Not assayed or wild type, cell growth assay) PMID:12455694; 2 more
- eng1: eng1delta (deletion, cell growth assay) PMID:40402811
- mrh5: mrh5delta (deletion, cell growth assay) PMID:37787768
- rsv2: rsv2delta (deletion, cell growth assay) PMID:37787768
- nus1: nus1delta (deletion, cell growth assay) PMID:37787768
- cbf12: cbf12delta (deletion, cell growth assay) PMID:38482739
- myo1: myo1delta (deletion, cell growth assay) PMID:37787768; myo1delta (deletion, cell growth assay) PMID:19264558; myo1delta (deletion, cell growth assay) PMID:23173672
- leu5: leu5delta (deletion, cell growth assay) PMID:37787768
- vtc4: vtc4delta (deletion, cell growth assay) PMID:37787768
- SPOM_SPAC8C9.04 (uncharacterized protein): SPAC8C9.04delta (deletion, cell growth assay) PMID:23173672
- nse1: nse1-1 (unknown, Not assayed or wild type, cell growth assay) PMID:25002536; nse1-R188E (amino_acid_mutation, Not assayed or wild type, cell growth assay) PMID:35011726; nse1-deltaRING (partial_amino_acid_deletion, Not assayed or wild type, cell growth assay) PMID:18667531; 2 more
- pmp31: pmp31delta (deletion, cell growth assay) PMID:37787768
- SPOM_SPBC23G7.13C: SPBC23G7.13cdelta (deletion, cell growth assay) PMID:37787768
- rpa34: rpa34delta (deletion, cell growth assay) PMID:25552606
- psg1: psg1delta (deletion, cell growth assay) PMID:37787768
- SPOM_SPAC17H9.06C: SPAC17H9.06cdelta (deletion, cell growth assay) PMID:37787768
- clr5: clr5delta (deletion, cell growth assay) PMID:37787768; clr5delta (deletion, cell growth assay) PMID:19264558; clr5delta (deletion, cell growth assay) PMID:26791325
- tup11: tup11delta (deletion, cell growth assay) PMID:23173672
- kri1: kri1delta (deletion, cell growth assay) PMID:37787768
- chl1: chl1delta (deletion, cell growth assay) PMID:37787768
- rps1201: rps1201delta (deletion, cell growth assay) PMID:37787768
- rhp41: rhp41delta (deletion, cell growth assay) PMID:23697806
- cnb1: cnb1delta (deletion, cell growth assay) PMID:23173672
- hta1: hta1delta (deletion, cell growth assay) PMID:23173672
- mid2: mid2delta (deletion, cell growth assay) PMID:37787768
- tpp1: tpp1delta (deletion, cell growth assay) PMID:37787768
- pex19: pex19delta (deletion, cell growth assay) PMID:37787768
- thi1: thi1delta (deletion, cell growth assay) PMID:37787768
- nif1: nif1delta (deletion, cell growth assay) PMID:37787768; nif1delta (deletion, cell growth assay) PMID:23173672
- mid1 (anillin-related medial ring protein Mid1): mid1delta (deletion, cell growth assay) PMID:37787768
- cid13: cid13delta (deletion, cell growth assay) PMID:37787768; cid13delta (deletion, cell growth assay) PMID:27168121; cid13delta (deletion, cell growth assay) PMID:12062100
- mug165: mug165delta (deletion, cell growth assay) PMID:25002536
- SPOM_SPBPB2B2.18: SPBPB2B2.18delta (deletion, cell growth assay) PMID:23173672
- not3: not3delta (deletion, cell growth assay) PMID:23697806
- atp16: atp16delta (deletion, cell growth assay) PMID:37787768; atp16delta (deletion, cell growth assay) PMID:23173672
- scs7: scs7delta (deletion, cell growth assay) PMID:37787768; scs7delta (deletion, cell growth assay) PMID:23173672
- apq12: apq12delta (deletion, cell growth assay) PMID:37787768
- aps3: aps3delta (deletion, cell growth assay) PMID:37787768; aps3delta (deletion, cell growth assay) PMID:23697806
- iec1: iec1delta (deletion, cell growth assay) PMID:19264558; iec1delta (deletion, cell growth assay) PMID:19933844
- php3: php3delta (deletion, cell growth assay) PMID:37787768
- set3: set3delta (deletion, cell growth assay) PMID:23173672
- rps1501: rps1501delta (deletion, cell growth assay) PMID:37787768; rps1501delta (deletion, cell growth assay) PMID:23173672
- uba2: uba2delta (deletion, cell growth assay) PMID:37787768
- rps1002: rps1002delta (deletion, cell growth assay) PMID:37787768
- gad8 (serine/threonine protein kinase (AGC family) Gad8): gad8-K263C (amino_acid_mutation, Not assayed or wild type, cell growth assay) PMID:33137119; gad8delta (deletion, cell growth assay) PMID:23703609; gad8delta (deletion, cell growth assay) PMID:19546237; 2 more
- csx1: csx1delta (deletion, cell growth assay) PMID:37787768
- pab1: pab1delta (deletion, cell growth assay) PMID:23173672
- elp5: elp5delta (deletion, cell growth assay) PMID:37787768
- tsf1: tsf1delta (deletion, cell growth assay) PMID:23697806
- ryh1: ryh1delta (deletion, cell growth assay) PMID:19264558; ryh1delta (deletion, cell growth assay) PMID:23703609
- alp7: alp7delta (deletion, cell growth assay) PMID:37787768
- SPOM_SPAC7D4.12C: SPAC7D4.12cdelta (deletion, cell growth assay) PMID:37787768
- SPOM_SPAC9E9.04: SPAC9E9.04delta (deletion, cell growth assay) PMID:23173672
- SPOM_SPBC1604.04: SPBC1604.04delta (deletion, cell growth assay) PMID:37787768
- apl6: apl6delta (deletion, cell growth assay) PMID:26791325
- lys1: lys1delta (deletion, cell growth assay) PMID:37787768
- ago1: ago1-NT (partial_amino_acid_deletion, Overexpression, cell growth assay) PMID:17043360; ago1-CT (partial_amino_acid_deletion, Overexpression, cell growth assay) PMID:17043360; ago1delta (deletion, cell growth assay) PMID:23697806
- cdr1: cdr1+ (wild_type, Overexpression, cell growth assay) PMID:2406029
- myo52 (myosin type V): myo52delta (deletion, cell growth assay) PMID:37787768
- SPOM_SPNCRNA.189: SPNCRNA.189delta (deletion, cell growth assay) PMID:34984977
- ndk1: ndk1delta (deletion, cell growth assay) PMID:37787768
- rec12: rec12delta (deletion, cell growth assay) PMID:23173672
- rad26: rad26-F18A-DEE15,24A-KK203,204AA (amino_acid_mutation, Not assayed or wild type, cell growth assay) PMID:41729970; rad26-F18A,DEE24A (amino_acid_mutation, Not assayed or wild type, cell growth assay) PMID:41729970; rad26delta (deletion, cell growth assay) PMID:37787768; 32 more
- gtp1: gtp1delta (deletion, cell growth assay) PMID:23173672
- SPOM_SPBC409.08: SPBC409.08delta (deletion, cell growth assay) PMID:23173672
- SPOM_SPBC365.16: SPBC365.16delta (deletion, cell growth assay) PMID:37787768
- SPOM_SPBC25B2.10: cru1delta (deletion, cell growth assay) PMID:23173672
- ace2: ace2delta (deletion, cell growth assay) PMID:37787768
- glm1: glm1delta (deletion, cell growth assay) PMID:23173672
- mug70 (protein mug70): mug70delta (deletion, competitive growth assay) PMID:20537132; mug70delta (deletion, cell growth assay) PMID:23697806
- cox4: cox4delta (deletion, cell growth assay) PMID:37787768
- rad8: rad8delta (deletion, cell growth assay) PMID:37787768
- wis2 (cyclophilin family peptidyl-prolyl cis-trans isomerase Wis2): wis2delta (deletion, cell growth assay) PMID:37787768
- mtq2 (eRF1 methyltransferase Mtq2): mtq2delta (deletion, cell growth assay) PMID:37787768
- ppk8: ppk8delta (deletion, cell growth assay) PMID:15821139
- swi1: swi1-DDT-h1 (amino_acid_mutation, Not assayed or wild type, cell growth assay) PMID:22952839; swi1-Y42A (amino_acid_mutation, Not assayed or wild type, cell growth assay) PMID:20924116; swi1-delta-DDT (partial_amino_acid_deletion, Not assayed or wild type, cell growth assay) PMID:22952839; 17 more
- cdt2: cdt2delta (deletion, cell growth assay) PMID:37787768; cdt2delta (deletion, cell growth assay) PMID:19264558; cdt2delta (deletion, cell growth assay) PMID:23697806; 4 more
- stn1 (telomere cap complex subunit Stn1): stn1-226 (amino_acid_mutation, Not assayed or wild type, cell growth assay) PMID:29774234
- crr1: crr1delta (deletion, cell growth assay) PMID:23173672
- sde2: sde2delta (deletion, cell growth assay) PMID:37787768
- ogm1: ogm1delta (deletion, cell growth assay) PMID:37787768
- sod2: sod2delta (deletion, cell growth assay) PMID:37787768
- rga8: rga8delta (deletion, cell growth assay) PMID:23173672
- fin1: fin1delta (deletion, cell growth assay) PMID:15821139
- rap1: rap1delta (deletion, cell growth assay) PMID:23173672; rap1delta (deletion, cell growth assay) PMID:23697806
- SPOM_SPAC212.02: SPAC212.02delta (deletion, cell growth assay) PMID:23173672
- npc2: npc2delta (deletion, cell growth assay) PMID:23173672
- emc6: emc6delta (deletion, cell growth assay) PMID:37787768
- meu1: meu1delta (deletion, cell growth assay) PMID:23173672
- atp3: atp3delta (deletion, cell growth assay) PMID:37787768
- SPOM_SPBC12C2.01C: SPBC12C2.01cdelta (deletion, cell growth assay) PMID:23173672
- SPOM_SPBC18E5.14C: SPBC18E5.14cdelta (deletion, cell growth assay) PMID:37787768
- rec14: rec14delta (deletion, cell growth assay) PMID:37787768
- zym1: zym1delta (deletion, cell growth assay) PMID:23173672
- atp15: atp15delta (deletion, cell growth assay) PMID:37787768
- alg6: alg6delta (deletion, cell growth assay) PMID:37787768; alg6delta (deletion, cell growth assay) PMID:23173672
- ssb1: ssb1-R339H (amino_acid_mutation, Not assayed or wild type, cell growth assay) PMID:9111307; ssb1-R339H (amino_acid_mutation, Not assayed or wild type, cell growth assay) PMID:37200372; ssb1-G78E (amino_acid_mutation, Not assayed or wild type, cell growth assay) PMID:37200372; 6 more
- plp1: plp1delta (deletion, cell growth assay) PMID:37787768
- cut8: cut8delta (deletion, cell growth assay) PMID:17178839
- met3: met3delta (deletion, cell growth assay) PMID:37787768
- tit1: tit1delta (deletion, cell growth assay) PMID:37787768; tit1delta (deletion, cell growth assay) PMID:23173672
- bxi1: bxi1delta (deletion, cell growth assay) PMID:37787768
- abp2: abp2delta (deletion, cell growth assay) PMID:37787768; abp2delta (deletion, cell growth assay) PMID:9488484
- dug1: dug1delta (deletion, cell growth assay) PMID:23173672
- slm9: slm9delta (deletion, cell growth assay) PMID:37787768
- ept1 (CDP-alcohol phosphatidyltransferase class-I family protein): ept1delta (deletion, cell growth assay) PMID:37787768
- erh1: erh1delta (deletion, microscopy) PMID:23145069
- wis4: wis4delta (deletion, cell growth assay) PMID:15821139
- dhm1: dhm1delta (deletion, cell growth assay) PMID:37787768
- sti1: sti1delta (deletion, cell growth assay) PMID:37787768
- SPOM_SPCC584.03C: SPCC584.03cdelta (deletion, cell growth assay) PMID:37787768
- acb1: acb1delta (deletion, cell growth assay) PMID:37787768
- atb2: atb2delta (deletion, cell growth assay) PMID:23173672
- win1 (MAP kinase kinase kinase Win1): win1delta (deletion, cell growth assay) PMID:37787768
- rud3: rud3delta (deletion, cell growth assay) PMID:37787768
- agl1: agl1delta (deletion, cell growth assay) PMID:37787768
- med13: med13delta (deletion, cell growth assay) PMID:37787768
- vps15: vps15delta (deletion, cell growth assay) PMID:25552606
- lam3: lam3delta (deletion, cell growth assay) PMID:27168121
- osm1: osm1delta (deletion, cell growth assay) PMID:23173672
- lac1: lac1delta (deletion, cell growth assay) PMID:23697806
- gid10: gid10delta (deletion, cell growth assay) PMID:37787768
- rpl1101: rpl1101delta (deletion, cell growth assay) PMID:37787768
- syo2: syo2delta (deletion, cell growth assay) PMID:23697806
- csn2: csn2delta (deletion, cell growth assay) PMID:37787768; csn2delta (deletion, cell growth assay) PMID:26791325; csn2delta (deletion, cell growth assay) PMID:26890608
- naa20: naa20delta (deletion, cell growth assay) PMID:37787768
- tco89: tco89delta (deletion, cell growth assay) PMID:23173672
- gcn5: gcn5delta (deletion, cell growth assay) PMID:19264558; gcn5delta (deletion, cell growth assay) PMID:23173672; gcn5delta (deletion, cell growth assay) PMID:26791325; 3 more
- hom6: hom6delta (deletion, cell growth assay) PMID:37787768
- rgf1: rgf1-9A (amino_acid_mutation, Not assayed or wild type, cell growth assay) PMID:24478458; rgf1-6A (amino_acid_mutation, Not assayed or wild type, cell growth assay) PMID:24478458; rgf1delta (deletion, cell growth assay) PMID:24478458; 3 more
- clr6: clr6-1 (amino_acid_mutation, Not assayed or wild type, cell growth assay) PMID:17450151; clr6-1 (amino_acid_mutation, Not assayed or wild type, cell growth assay) PMID:31262821
- skb5: skb5delta (deletion, cell growth assay) PMID:37787768
- lys12: lys12delta (deletion, cell growth assay) PMID:37787768
- ppr8: ppr8delta (deletion, cell growth assay) PMID:37787768
- ada2: ada2delta (deletion, cell growth assay) PMID:37787768; ada2delta (deletion, cell growth assay) PMID:23697806; ada2delta (deletion, cell growth assay) PMID:21642955; 1 more
- ysp2: ysp2delta (deletion, cell growth assay) PMID:23173672
- cdk11: cdk11delta (deletion, cell growth assay) PMID:15821139
- mug122: mug122delta (deletion, cell growth assay) PMID:23173672
- ddr48: ddr48delta (deletion, cell growth assay) PMID:23173672
- did4: did4delta (deletion, cell growth assay) PMID:37787768; did4delta (deletion, cell growth assay) PMID:23173672; did4delta (deletion, cell growth assay) PMID:23697806
- set10: set10delta (deletion, cell growth assay) PMID:23697806
- pof8: pof8delta (deletion, cell growth assay) PMID:23173672
- png1: png1delta (deletion, cell growth assay) PMID:37787768
- mss1: mss1delta (deletion, cell growth assay) PMID:37787768
- prf1: prf1delta (deletion, cell growth assay) PMID:37787768
- rnh202: rnh202delta (deletion, cell growth assay) PMID:23697806
- rpl3601: rpl3601delta (deletion, cell growth assay) PMID:37787768
- ppk32 (serine/threonine protein kinase Ppk32): ppk32delta (deletion, cell growth assay) PMID:37787768
- rps402: rps402delta (deletion, cell growth assay) PMID:19264558; rps402delta (deletion, cell growth assay) PMID:23173672; rps402delta (deletion, cell growth assay) PMID:37787768
- mme1: mme1delta (deletion, cell growth assay) PMID:37787768
- mto1: mto1delta (deletion, cell growth assay) PMID:37787768; mto1delta (deletion, cell growth assay) PMID:24943839
- sam1: sam1-1 (amino_acid_mutation, Not assayed or wild type, cell growth assay) PMID:30240645
- dfp1: him1-delta177-222 (partial_amino_acid_deletion, Not assayed or wild type, microscopy) PMID:11402029; him1-delta154-222 (partial_amino_acid_deletion, Not assayed or wild type, microscopy) PMID:11402029; him1delta154-193 (partial_amino_acid_deletion, Not assayed or wild type, cell growth assay) PMID:10409743; 3 more
- ppk14: ppk14delta (deletion, cell growth assay) PMID:37787768
- svf1: svf1delta (deletion, cell growth assay) PMID:37787768
- ppk25: ppk25delta (deletion, cell growth assay) PMID:15821139
- ptf2 (protein ptf2): ptf2delta (deletion, cell growth assay) PMID:37787768; ptf2delta (deletion, cell growth assay) PMID:23697806
- dbl2: dbl2delta (deletion, cell growth assay) PMID:34984977; dbl2delta (deletion, cell growth assay) PMID:23173672; dbl2delta (deletion, cell growth assay) PMID:37787768; 2 more
- dbl8: dbl8delta (deletion, cell growth assay) PMID:37787768
- mti2: mti2delta (deletion, cell growth assay) PMID:37787768
- new25: new25delta (deletion, cell growth assay) PMID:37787768
- cbf11: cbf11delta (deletion, cell growth assay) PMID:37787768
- SPOM_SPAC186.02C: SPAC186.02cdelta (deletion, cell growth assay) PMID:23697806
- gsa1: gsa1delta (deletion, cell growth assay) PMID:37787768
- set2: set2delta (deletion, Substance quantification) PMID:28903048
- mrpl1: mrpl1delta (deletion, cell growth assay) PMID:34984977; mrpl1delta (deletion, cell growth assay) PMID:37787768; mrpl1delta (deletion, cell growth assay) PMID:23173672
- ubi1: ubi1delta (deletion, cell growth assay) PMID:19264558
- rnc1: rnc1delta (deletion, cell growth assay) PMID:37787768; rnc1delta (deletion, cell growth assay) PMID:25375137
- swd3: swd3delta (deletion, cell growth assay) PMID:37787768
- utp16: utp16delta (deletion, cell growth assay) PMID:23697806; utp16delta (deletion, cell growth assay) PMID:37787768
- bst1: bst1delta (deletion, cell growth assay) PMID:37787768; bst1delta (deletion, cell growth assay) PMID:19264558; bst1delta (deletion, cell growth assay) PMID:23173672
- zrg17: zrg17delta (deletion, cell growth assay) PMID:37787768
- gma12: gma12delta (deletion, cell growth assay) PMID:37787768
- crm1: crm1-467 (amino_acid_mutation, Not assayed or wild type, cell growth assay) PMID:29900664
- dad5: dad5delta (deletion, cell growth assay) PMID:19264558; dad5delta (deletion, cell growth assay) PMID:23173672
- spk1: spk1delta (deletion, cell growth assay) PMID:15821139
- nbl1: nbl1delta (deletion, cell growth assay) PMID:19264558
- pmt3: pmt3-KallR (amino_acid_mutation, Not assayed or wild type, cell growth assay) PMID:41330900; pmt3delta (deletion, cell growth assay) PMID:37787768; pmt3delta (deletion, cell growth assay) PMID:19264558; 3 more
- maa1: maa1delta (deletion, cell growth assay) PMID:37787768
- wis1: wis1delta (deletion, cell growth assay) PMID:34984977; wis1delta (deletion, cell growth assay) PMID:37787768
- leu1: leu1delta (deletion, cell growth assay) PMID:37787768
- csi1: csi1delta (deletion, cell growth assay) PMID:37787768
- eca39: eca39delta (deletion, cell growth assay) PMID:37787768
- trm12: trm12delta (deletion, cell growth assay) PMID:37787768
- ipk1: ipk1delta (deletion, cell growth assay) PMID:37787768
- smc5: smc5-S610G (amino_acid_mutation, Not assayed or wild type, cell growth assay) PMID:28134253; smc5-Y612G (amino_acid_mutation, Not assayed or wild type, cell growth assay) PMID:28134253; smc5-R609E,R615E (amino_acid_mutation, Not assayed or wild type, cell growth assay) PMID:28134253
- ckk2: ckk2delta (deletion, cell growth assay) PMID:37787768; ckk2delta (deletion, cell growth assay) PMID:23173672
- ppr1: ppr1delta (deletion, cell growth assay) PMID:37787768; ppr1delta (deletion, cell growth assay) PMID:26791325
- pfl9: pfl9delta (deletion, cell growth assay) PMID:23173672
- hsp9: hsp9delta (deletion, cell growth assay) PMID:23173672
- pac2: pac2delta (deletion, cell growth assay) PMID:37787768; pac2delta (deletion, cell growth assay) PMID:23173672
- mlg1: mlg1delta (deletion, cell growth assay) PMID:23173672
- nse4 (non-structural maintenance of chromosome element 4): nse4-3 (unknown, Not assayed or wild type, cell growth assay) PMID:25002536; nse4-ext (amino_acid_insertion, Not assayed or wild type, cell growth assay) PMID:32546830
- arp9: arp9-127 (partial_amino_acid_deletion, Endogenous, cell growth assay) PMID:24362309; arp9delta (deletion, cell growth assay) PMID:18622392
- ucp12: ucp12delta (deletion, cell growth assay) PMID:23173672
- atd3: atd3delta (deletion, cell growth assay) PMID:23173672
- byr3: byr3delta (deletion, cell growth assay) PMID:37787768; byr3delta (deletion, cell growth assay) PMID:25375137
- pmd1: pmd1delta (deletion, cell growth assay) PMID:26791325
- apc14: apc14delta (deletion, cell growth assay) PMID:23173672
- met6: met6delta (deletion, cell growth assay) PMID:37787768
- tma20: tma20delta (deletion, cell growth assay) PMID:37787768
- SPOM_SPAC3H1.06C: SPAC3H1.06cdelta (deletion, cell growth assay) PMID:23173672
- trm5: trm5delta (deletion, cell growth assay) PMID:37787768
- srb11: srb11delta (deletion, cell growth assay) PMID:37787768
- alr1: alr1delta (deletion, cell growth assay) PMID:37787768
- spt7: spt7delta (deletion, cell growth assay) PMID:21642955
- vps29: vps29delta (deletion, cell growth assay) PMID:37787768
- kgd4: kgd4delta (deletion, cell growth assay) PMID:37787768
- smd3: smd3delta (deletion, cell growth assay) PMID:37787768
- pcn1: pcn1-22 (amino_acid_mutation, Not assayed or wild type, cell growth assay) PMID:9563836; pcn1-21 (amino_acid_mutation, Not assayed or wild type, cell growth assay) PMID:9563836; pcn1-3 (amino_acid_mutation, Not assayed or wild type, cell growth assay) PMID:9563836; 3 more
- tup12: tup12delta (deletion, cell growth assay) PMID:37787768; tup12delta (deletion, cell growth assay) PMID:26791325
- coq4: coq4delta (deletion, cell growth assay) PMID:37787768
- gmh5: gmh5delta (deletion, cell growth assay) PMID:37787768
- SPOM_SPAC13C5.04: SPAC13C5.04delta (deletion, cell growth assay) PMID:23697806
- SPOM_SPBC18E5.08: SPBC18E5.08delta (deletion, cell growth assay) PMID:37787768
- mms19: mms19delta (deletion, cell growth assay) PMID:19264558
- ski3: ski3delta (deletion, cell growth assay) PMID:37787768
- snz1: snz1delta (deletion, cell growth assay) PMID:37787768; snz1delta (deletion, cell growth assay) PMID:19264558
- cid14 (TRAMP complex poly(A) polymerase subunit Cid14): cid14delta (deletion, cell growth assay) PMID:37787768
- tos4: tos4delta (deletion, cell growth assay) PMID:37787768
- rad50: rad50-C1G (amino_acid_mutation, Not assayed or wild type, cell growth assay) PMID:30104346; rad50-K1187E (amino_acid_mutation, Not assayed or wild type, cell growth assay) PMID:21441914; rad50-K1187A (amino_acid_mutation, Not assayed or wild type, cell growth assay) PMID:21441914; 9 more
- SPOM_SPAC683.03: SPAC683.03delta (deletion, cell growth assay) PMID:37787768
- ncRNA.1343: ncRNA-1343delta (deletion, cell growth assay) PMID:25428589
- pof15: pof15delta (deletion, cell growth assay) PMID:37787768; pof15delta (deletion, cell growth assay) PMID:23173672
- cnd1: cnd1-M951R (amino_acid_mutation, Not assayed or wild type, cell growth assay) PMID:25764183; cnd1-L1037P (amino_acid_mutation, Not assayed or wild type, cell growth assay) PMID:25764183; cnd1-G984R (amino_acid_mutation, Not assayed or wild type, cell growth assay) PMID:25764183; 2 more
- sme2: sme2+ (wild_type, Overexpression, cell growth assay) PMID:34984977
- fim1: fim1delta (deletion, cell growth assay) PMID:37787768
- pop1: pop1delta (deletion, cell growth assay) PMID:25552606
- rps2801: rps2801delta (deletion, cell growth assay) PMID:37787768
- red5: red5-2 (amino_acid_mutation, Not assayed or wild type, cell growth assay) PMID:23658229
- csm1: csm1delta (deletion, cell growth assay) PMID:37787768
- vps35 (retromer complex subunit Vps35): vps35delta (deletion, cell growth assay) PMID:37787768; vps35delta (deletion, cell growth assay) PMID:26791325
- rpl2102: rpl2102delta (deletion, cell growth assay) PMID:37787768
- git1: git1delta (deletion, cell growth assay) PMID:37787768
- vps20: vps20delta (deletion, cell growth assay) PMID:23173672
- swd1: swd1delta (deletion, cell growth assay) PMID:37787768
- hem25: hem25delta (deletion, cell growth assay) PMID:26791325
- pex14: pex14delta (deletion, cell growth assay) PMID:37787768
- pro1: pro1delta (deletion, cell growth assay) PMID:37787768
- elp2: elp2delta (deletion, cell growth assay) PMID:37787768
- cul4: cul4delta (deletion, cell growth assay) PMID:37787768
- mrs2 (magnesium ion transporter Mrs2): mrs2delta (deletion, cell growth assay) PMID:37787768; mrs2delta (deletion, cell growth assay) PMID:23173672
- csk1: csk1delta (deletion, cell growth assay) PMID:37787768; csk1delta (deletion, cell growth assay) PMID:15821139; csk1delta (deletion, cell growth assay) PMID:23697806; 1 more
- mug161 (CwfJ family splicing factor mug161): mug161delta (deletion, cell growth assay) PMID:23173672
- hfi1: hfi1delta (deletion, cell growth assay) PMID:21642955
- SPOM_SPCC1494.08C: SPCC1494.08cdelta (deletion, cell growth assay) PMID:34984977
- pep3: pep3delta (deletion, cell growth assay) PMID:37787768
- rps502: rps502delta (deletion, cell growth assay) PMID:37787768
- pds5: pds5delta (deletion, cell growth assay) PMID:19264558; pds5delta (deletion, cell growth assay) PMID:23173672; pds5delta (deletion, cell growth assay) PMID:23697806
- adn2 (transcription factor): adn2delta (deletion, cell growth assay) PMID:23173672
- mug177: mug177delta (deletion, cell growth assay) PMID:37787768
- dam1: dam1delta (deletion, cell growth assay) PMID:23697806
- SPOM_SPAPB1A10.08: SPAPB1A10.08delta (deletion, cell growth assay) PMID:23173672
- did2: did2delta (deletion, cell growth assay) PMID:37787768
- uap1: uap1delta (deletion, cell growth assay) PMID:37787768
- cdc2: cdc2-3w (amino_acid_mutation, Not assayed or wild type, cell growth assay) PMID:2406029; cdc2-3w (amino_acid_mutation, Not assayed or wild type, microscopy) PMID:7723827; cdc2-3w (amino_acid_mutation, Not assayed or wild type, cell growth assay) PMID:12062100; 6 more
- rad52: rad52delta (deletion, cell growth assay) PMID:37787768; rad52delta (deletion, cell growth assay) PMID:41330900; rad52delta (deletion, cell growth assay) PMID:39789818; 7 more
- sec28: sec28delta (deletion, cell growth assay) PMID:37787768
- SPOM_SPBP23A10.17: SPBP23A10.17delta (deletion, cell growth assay) PMID:37787768
- uro1: uro1delta (deletion, cell growth assay) PMID:23173672
- dad2: dad2delta (deletion, cell growth assay) PMID:19264558; dad2delta (deletion, cell growth assay) PMID:26791325
- ppp16: ppp16delta (deletion, cell growth assay) PMID:23173672
- SPOM_SPAC56E4.03: SPAC56E4.03delta (deletion, cell growth assay) PMID:37787768
- SPOM_SPAC29B12.14C (purine transporter): SPAC29B12.14cdelta (deletion, cell growth assay) PMID:23173672
- rqh1: rad12-502 (amino_acid_mutation, Not assayed or wild type, cell growth assay) PMID:32541066; rad12-502 (amino_acid_mutation, Not assayed or wild type, cell growth assay) PMID:10835372; rqh1-K547A (amino_acid_mutation, Not assayed or wild type, cell growth assay) PMID:32541066; 14 more
- mpn1: mpn1delta (deletion, cell growth assay) PMID:37787768
- hit1: hit1delta (deletion, cell growth assay) PMID:37787768
- SPOM_SPAPB1A10.13: SPAPB1A10.13delta (deletion, cell growth assay) PMID:23173672
- sip1 (Pof6-interacting protein Sip1 AP-1 accessory protein): sip1delta (deletion, cell growth assay) PMID:37787768
- sfh1: sfh1-7 (amino_acid_mutation, Not assayed or wild type, cell growth assay) PMID:30155942; sfh1-13 (amino_acid_mutation, Not assayed or wild type, cell growth assay) PMID:30155942; sfh1-12 (amino_acid_mutation, Not assayed or wild type, cell growth assay) PMID:30155942
- cat1: cat1delta (deletion, cell growth assay) PMID:37787768
- ade3 (phosphoribosylformylglycinamidine synthase Ade3): ade3delta (deletion, cell growth assay) PMID:37787768
- thi4: thi4delta (deletion, cell growth assay) PMID:37787768
- ely5 (nuclear pore protein Ely5): ely5delta (deletion, cell growth assay) PMID:24637836
- cfh2: cfh2delta (deletion, cell growth assay) PMID:37787768
- lys2: lys2delta (deletion, cell growth assay) PMID:37787768
- mdb1: mdb1+ (wild_type, Overexpression, cell growth assay) PMID:24806815
- atf1: atf1delta (deletion, cell growth assay) PMID:37787768
- pik3 (phosphatidylinositol 3-kinase Pik3): pik3delta (deletion, cell growth assay) PMID:37787768
- put2: put2delta (deletion, cell growth assay) PMID:37787768
- atg4: atg4delta (deletion, cell growth assay) PMID:23173672
- pcf1: pcf1delta (deletion, cell growth assay) PMID:24478943
- gga22: gga22delta (deletion, cell growth assay) PMID:23173672
- rsc1: rsc1delta (deletion, cell growth assay) PMID:37787768; rsc1delta (deletion, cell growth assay) PMID:26791325; rsc1delta (deletion, cell growth assay) PMID:18622392
- gih35: gih35delta (deletion, cell growth assay) PMID:23173672
- npp106: npp106delta (deletion, cell growth assay) PMID:37787768; npp106delta (deletion, cell growth assay) PMID:26791325
